Organism: Canis lupus familiaris
Source: Gene Ontology annotations
Aspect: cellular component
Evidence codes: IEA electronic annotation

Genes annotated directly (1):
- DAGLA (diacylglycerol lipase alpha): located in, IEA

GO term: varicosity
Non-terminal inflated portion of the axon, containing the specialized apparatus necessary to release neurotransmitters.
Identifier: GO:0043196
Parent terms: is a cellular anatomical structure; part of main axon
